Relations of Homo sapiens TIGAR in curated interaction databases, through Pathway Commons

TIGAR interacts with ABAT (BioGRID) [PMID 35831314]; AGPAT1 (BioGRID) [PMID 33961781]; AKR1C2 (BioGRID) [PMID 35831314]; ALG8 (BioGRID) [PMID 33961781]; ANXA1 (BioGRID) [PMID 31536960]; APP (BioGRID) [PMID 21832049]; BCAR1 (BioGRID) [PMID 33001583]; CASP6 (IntAct) [PMID 32814053]; CCR1 (BioGRID) [PMID 33961781]; CFTR (IntAct) [PMID 36012204]; DNAJB4 (BioGRID) [PMID 33957083]; ETFA (BioGRID) [PMID 35831314]; FAM184A (BioGRID) [PMID 33957083]; GLTP (BioGRID) [PMID 35831314]; GSTO1 (BioGRID) [PMID 35831314]; GSX1 (BioGRID) [PMID 33961781]; GUK1 (BioGRID) [PMID 31536960]; HINT1 (BioGRID) [PMID 31536960]; HIP1 (IntAct) [PMID 32814053]; HK2 (IntAct/DIP/BioGRID) [PMID 23185017]; HMGCL (BioGRID) [PMID 35831314]; HNRNPL (BioGRID) [PMID 28611215]; HSCB (IntAct/BioGRID) [PMID 28380382]; HSPA5 (BioGRID) [PMID 33957083]; KLK13 (BioGRID) [PMID 33961781].
TIGAR interacts with LAMP2 (IntAct) [PMID 32814053]; LRRK2 (IntAct) [PMID 31046837]; LYRM2 (BioGRID) [PMID 31536960]; MSRB3 (BioGRID) [PMID 31536960]; MTPN (BioGRID) [PMID 33961781]; NANP (BioGRID) [PMID 35831314]; NDUFV1 (BioGRID) [PMID 35831314]; NEUROG3 (BioGRID) [PMID 33961781]; NMI (BioGRID) [PMID 33961781]; NTNG1 (BioGRID) [PMID 33961781]; NUP35 (BioGRID) [PMID 32344865]; OFD1 (IntAct/BioGRID) [PMID 26638075]; PCBP1 (BioGRID) [PMID 26344197]; PHF11 (BioGRID) [PMID 33961781]; PIGT (BioGRID) [PMID 33961781]; PIH1D1 (BioGRID) [PMID 28515276]; PNPLA4 (IntAct/BioGRID) [PMID 28514442, 33961781]; PPP2R5B (BioGRID) [PMID 33961781]; PRKN (BioGRID) [PMID 35256949]; RNF31 (BioGRID) [PMID 29650758]; RPL11 (IntAct/BioGRID) [PMID 21988832]; SET (BioGRID) [PMID 27626385]; SH3GLB1 (IntAct) [PMID 32814053]; SHARPIN (BioGRID) [PMID 28775156]; TBCA (BioGRID) [PMID 31536960].
TIGAR interacts with TIPARP (BioGRID) [PMID 35439318]; TKT (BioGRID) [PMID 26344197]; TP53 (BioGRID) [PMID 27626385]; TRIM31 (BioGRID) [PMID 34218200]; TRIM35 (BioGRID) [PMID 35421414]; TRIM67 (BioGRID) [PMID 36215168]; TSC2 (BioGRID) [PMID 22939629]; TWF1 (IntAct/BioGRID) [PMID 28514442, 33961781]; TXN2 (BioGRID) [PMID 31536960]; UBE2L3 (BioGRID) [PMID 22939629]; WWP2 (BioGRID) [PMID 31048545].